Organism: Mus musculus
Source: RegNetwork

Targets (4):
- Git1 (GIT ArfGAP 1)
- Plekhh2 (pleckstrin homology, MyTH4 and FERM domain containing H2)
- Pparg (peroxisome proliferator activated receptor gamma)
- Tlx3 (T cell leukemia, homeobox 3)

Regulator: Tgfb1i1 (transforming growth factor beta 1 induced transcript 1)
